GO term: histone methyltransferase complex
Species: Rattus norvegicus
Database: Gene Ontology annotations
Description: A multimeric complex that is able to catalyze the addition of methyl groups to histone proteins.
Identifier: GO:0035097
Parent terms: is a methyltransferase complex; is a nuclear protein-containing complex; part of nucleoplasm
Child terms with annotated genes: ESC/E(Z) complex (17); MLL1/2 complex (33); MLL3/4 complex (11); Set1C/COMPASS complex (14)
Aspect: cellular component
Evidence codes: IBA biological aspect of ancestor; IEA electronic annotation; ISO sequence orthology; ISS sequence or structural similarity

Genes annotated directly (9):
- Hcfc2 (host cell factor C2): part of, IBA
- Kmt2d (lysine methyltransferase 2D): part of, IEA
- Hcfc1 (host cell factor C1): part of, IBA
- Kmt2a (lysine methyltransferase 2A): part of, IEA; IBA; ISO
- Wdr5 (WD repeat domain 5): part of, ISS; ISO
- Zfp335 (zinc finger protein 335): colocalizes with, ISS | part of, ISO
- Dpy30 (dpy-30 histone methyltransferase complex regulatory subunit): part of, ISS; ISO
- Kmt2b (lysine methyltransferase 2B): part of, IEA; IBA; ISO
- Ttn (titin): part of, IBA

Genes annotated directly: part of, IEA; ISO (8):
- Cxxc1 (CXXC finger protein 1)
- Kdm6a (lysine demethylase 6A)
- Prmt5 (protein arginine methyltransferase 5)
- Rbbp5 (RB binding protein 5, histone lysine methyltransferase complex subunit)
- Rcor1 (REST corepressor 1)
- Setd1a (SET domain containing 1A, histone lysine methyltransferase)
- Setd1b (SET domain containing 1B, histone lysine methyltransferase)
- Wdr82 (WD repeat domain 82)

Genes annotated directly: part of, ISO (13):
- Ash2l (ASH2 like histone lysine methyltransferase complex subunit)
- Cbx5 (chromobox 5)
- Hdac9 (histone deacetylase 9)
- Hemk2 (HemK methyltransferase 2, ETF1 glutamine and histone H4 lysine)
- Jarid2 (jumonji and AT-rich interaction domain containing 2)
- Kdm1a (lysine demethylase 1A)
- Kmt2c (lysine methyltransferase 2C)
- Men1 (menin 1)
- Ncoa6 (nuclear receptor coactivator 6)
- Pagr1 (Paxip1-associated glutamate-rich protein 1)
- Paxip1 (PAX interacting protein 1)
- Prdm4 (PR/SET domain 4)
- Trmt112 (tRNA methyltransferase activator subunit 11-2)

Further genes annotated to more specific terms (45):
- Aebp2 (AE binding protein 2)
- Bacc1 (BPTF associated chromatin complex component 1)
- Bod1 (biorientation of chromosomes in cell division 1)
- Bod1l1 (biorientation of chromosomes in cell division 1-like 1)
- Chd8 (chromodomain helicase DNA binding protein 8)
- Dnmt3l (DNA methyltransferase 3 like)
- Dydc1 (DPY30 domain containing 1)
- Dydc2 (DPY30 domain containing 2)
- E2f6 (E2F transcription factor 6)
- Eed (embryonic ectoderm development)
- Epop (elongin BC and polycomb repressive complex 2 associated protein)
- Ezh1 (enhancer of zeste 1 polycomb repressive complex 2 subunit)
- Ezh2 (enhancer of zeste 2 polycomb repressive complex 2 subunit)
- Hdac2 (histone deacetylase 2)
- Ino80c (INO80 complex subunit C)
- Kansl1 (KAT8 regulatory NSL complex subunit 1)
- Kat8 (lysine acetyltransferase 8)
- Kdm6b (lysine demethylase 6B)
- Las1l (LAS1-like, ribosome biogenesis factor)
- Max (MYC associated transcriptional regulator X)
- Mcrs1 (microspherule protein 1)
- Mga (MAX dimerization protein MGA)
- Mtf2 (metal response element binding transcription factor 2)
- Pelp1 (proline, glutamate and leucine rich protein 1)
- Phf1 (PHD finger protein 1)
- Phf19 (PHD finger protein 19)
- Phf20 (PHD finger protein 20)
- Prpf31 (pre-mRNA processing factor 31)
- Rbbp4 (RB binding protein 4, chromatin remodeling factor)
- Rbbp4l1 (RB binding protein 4, chromatin remodeling factor like 1)
- Rbbp7 (RB binding protein 7, chromatin remodeling factor)
- Rnasek (ribonuclease K)
- Rnf2 (ring finger protein 2)
- Ruvbl1 (RuvB-like AAA ATPase 1)
- Ruvbl2 (RuvB-like AAA ATPase 2)
- Senp3 (SUMO specific peptidase 3)
- Sirt1 (sirtuin 1)
- Suz12 (SUZ12 polycomb repressive complex 2 subunit)
- Taf1 (TATA-box binding protein associated factor 1)
- Taf4 (TATA-box binding protein associated factor 4)
- Taf6 (TATA-box binding protein associated factor 6)
- Taf7 (TATA-box binding protein associated factor 7)
- Taf9 (TATA-box binding protein associated factor 9)
- Tex10 (testis expressed 10)
- Trim37 (tripartite motif-containing 37)
